Organism: Homo sapiens
Source: Harmonizome dataset HMDB Metabolites of Enzymes
Set type: metabolite
Association: protein-metabolite associations by manual literature curation
Measurement: association by literature curation

Genes (34):
MOGAT1, APOA5, CES1, LPL, LIPC, MOGAT3, APOC3, P4HB, PNLIP, MGLL, CEL, PNPLA4, APOA4, PNLIPRP2, PNPLA3, DGAT2, DGAT1, APOB, CETP, PLB1, LIPF, CPT1B, CD36, APOA1, CPT1A,
APOE, LIPA, PNLIPRP1, LIPG, CPT2, MTTP, SLC27A1, LIPE, MOGAT2

Gene list: TG(16:1(9Z)/18:2(9Z,12Z)/22:6(4Z,7Z,10Z,13Z,16Z,19Z))
Link: http://www.hmdb.ca/metabolites/HMDB48763
